Organism: Canis lupus familiaris
Source: Gene Ontology annotations
Aspect: molecular function
Evidence codes: IBA biological aspect of ancestor; IEA electronic annotation

Genes annotated directly (1):
- BLVRB (biliverdin reductase B): enables, IBA; IEA

GO term: riboflavin reductase (NADPH) activity
Catalysis of the reaction: reduced riboflavin + NADP+ = riboflavin + NADPH + 2 H+.
Identifier: GO:0042602
Synonyms: NADPH-riboflavin oxidoreductase activity
Parent terms: is a riboflavin reductase [NAD(P)H] activity
